Childhood Malignant Liver Neoplasm
Homo sapiens, Harmonizome dataset DisGeNET Gene-Disease Associations

Link: https://www.disgenet.org/browser/0/1/0/C2945767
Set type: disease
Association: gene-disease associations curated from genetic association studies
Measurement: genetic association by data aggregation from genome-wide association and other genetic association studies

Genes (7):
NR1H4, PSMD10, CELF1, TACR1, TP53, IGFBP3, LGALS1
